Desmosterolosis
Homo sapiens, Orphanet rare diseases and associated genes

Desmosterolosis is a very rare sterol biosynthesis disorder characterized by multiple congenital anomalies, failure to thrive, and intellectual disability, with elevated levels of desmosterol.

Identifier: ORPHA:35107
Parent terms: is a Sterol biosynthesis disorder; is a Neonatal osteosclerotic dysplasia; is a Multiple congenital anomalies/dysmorphic syndrome-intellectual disability; is a Genetic multiple congenital anomalies/dysmorphic syndrome-intellectual disability

Associated genes (1):
- DHCR24 (24-dehydrocholesterol reductase): disease-causing germline mutation(s), PMID:21671375
